Organism: Homo sapiens
Source: miEAA, NPInter mature

microRNAs (69):
- hsa-miR-103a-2-5p
- hsa-miR-107
- hsa-miR-1207-3p
- hsa-miR-1236-3p
- hsa-miR-1266-5p
- hsa-miR-1282
- hsa-miR-1284
- hsa-miR-1305
- hsa-miR-136-3p
- hsa-miR-141-3p
- hsa-miR-148a-3p
- hsa-miR-148b-3p
- hsa-miR-149-3p
- hsa-miR-152-3p
- hsa-miR-183-3p
- hsa-miR-188-3p
- hsa-miR-18b-3p
- hsa-miR-1912-3p
- hsa-miR-197-3p
- hsa-miR-200a-3p
- hsa-miR-200b-3p
- hsa-miR-200c-3p
- hsa-miR-205-3p
- hsa-miR-21-3p
- hsa-miR-2115-3p
- hsa-miR-219a-1-3p
- hsa-miR-296-3p
- hsa-miR-3065-3p
- hsa-miR-3119
- hsa-miR-3127-5p
- hsa-miR-3140-3p
- hsa-miR-3143
- hsa-miR-3160-3p
- hsa-miR-3163
- hsa-miR-3184-5p
- hsa-miR-324-3p
- hsa-miR-335-3p
- hsa-miR-342-3p
- hsa-miR-34b-3p
- hsa-miR-373-3p
- hsa-miR-374b-3p
- hsa-miR-423-3p
- hsa-miR-4263
- hsa-miR-4274
- hsa-miR-4278
- hsa-miR-4280
- hsa-miR-4302
- hsa-miR-4315
- hsa-miR-449b-3p
- hsa-miR-499a-3p
- hsa-miR-508-3p
- hsa-miR-515-3p
- hsa-miR-550a-3p
- hsa-miR-579-3p
- hsa-miR-587
- hsa-miR-600
- hsa-miR-605-5p
- hsa-miR-607
- hsa-miR-616-3p
- hsa-miR-626
- hsa-miR-628-3p
- hsa-miR-629-3p
- hsa-miR-641
- hsa-miR-660-5p
- hsa-miR-760
- hsa-miR-767-3p
- hsa-miR-98-5p
- hsa-miR-99a-3p
- hsa-miR-99b-3p

microRNA set: SMS
